cadmium ion transmembrane transporter activity
Mus musculus, Gene Ontology annotations

Enables the transfer of cadmium (Cd) ions from one side of a membrane to the other.

Identifier: GO:0015086
Parent terms: is a transition metal ion transmembrane transporter activity
Aspect: molecular function
Evidence codes: IDA direct assay; IEA electronic annotation; ISO sequence orthology

Genes annotated directly (2):
- Slc11a2 (solute carrier family 11 (proton-coupled divalent metal ion transporters), member 2): enables, ISO; IEA
- Slc39a14 (solute carrier family 39 (zinc transporter), member 14): enables, IDA PMID:18270315; IDA PMID:21653899
